Relations of Homo sapiens DCPS in curated interaction databases, through Pathway Commons

DCPS interacts with AATF (BioGRID) [PMID 29478914]; ACAD9 (BioGRID) [PMID 29478914]; ACO1 (BioGRID) [PMID 22863883]; ACOX1 (BioGRID) [PMID 29478914]; ACTA1 (BioGRID) [PMID 29478914]; ACTBL2 (BioGRID) [PMID 29478914]; ACTR2 (BioGRID) [PMID 29478914]; AFG2A (BioGRID) [PMID 29478914]; AHCTF1 (BioGRID) [PMID 29478914]; AHNAK (BioGRID) [PMID 29478914]; AIMP1 (BioGRID) [PMID 29478914]; ALDH18A1 (BioGRID) [PMID 29478914]; ANAPC4 (BioGRID) [PMID 25043029]; AP1G1 (BioGRID) [PMID 26344197]; AP1M1 (BioGRID) [PMID 26344197]; AP1M2 (BioGRID) [PMID 35831314]; AP2A1 (BioGRID) [PMID 29478914]; ARPC5 (BioGRID) [PMID 29478914]; ASCC3 (BioGRID) [PMID 29478914]; ASNS (BioGRID) [PMID 22863883, 26344197]; ATAD3A (BioGRID) [PMID 29478914]; ATP23 (BioGRID) [PMID 29478914]; ATP5MK (BioGRID) [PMID 29478914]; ATP5PO (BioGRID) [PMID 29478914]; BARX1 (BioGRID) [PMID 29478914].
DCPS interacts with BAZ1B (BioGRID) [PMID 29478914]; BAZ2B (BioGRID) [PMID 29478914]; BMS1 (BioGRID) [PMID 29478914]; BRIX1 (BioGRID) [PMID 29478914]; BTK (BioGRID) [PMID 29478914]; BYSL (BioGRID) [PMID 29478914]; C6orf132 (BioGRID) [PMID 29478914]; CA14 (BioGRID) [PMID 26186194]; CALCOCO2 (BioGRID) [PMID 29478914]; CAMK1D (BioGRID) [PMID 22863883]; CANX (BioGRID) [PMID 29478914]; CAPNS1 (BioGRID) [PMID 22863883]; CCDC102A (BioGRID) [PMID 29478914]; CDC20 (BioGRID) [PMID 27120157, 27601667]; CDC27 (BioGRID) [PMID 21988832]; CDC73 (BioGRID) [PMID 29478914]; CEBPA (BioGRID) [PMID 29478914]; CENPB (BioGRID) [PMID 29478914]; CENPV (BioGRID) [PMID 29478914]; CEP128 (BioGRID) [PMID 29478914]; CEP135 (BioGRID) [PMID 29478914]; CEP152 (BioGRID) [PMID 29478914]; CEP250 (BioGRID) [PMID 29478914]; CGAS (BioGRID) [PMID 29478914]; CHAMP1 (BioGRID) [PMID 29478914].
DCPS interacts with CHD1 (BioGRID) [PMID 29478914]; CHST4 (IntAct/BioGRID) [PMID 21988832]; CLTA (BioGRID) [PMID 29478914]; COIL (BioGRID) [PMID 29478914]; COPA (BioGRID) [PMID 29478914]; COPB1 (BioGRID) [PMID 29478914]; CPM (BioGRID) [PMID 29478914]; CSNK2A2 (BioGRID) [PMID 21988832]; CSTF2T (BioGRID) [PMID 29478914]; CSTF3 (BioGRID) [PMID 29478914]; CTSG (BioGRID) [PMID 29478914]; DBN1 (BioGRID) [PMID 29478914]; DCD (BioGRID) [PMID 29478914]; DDB1 (BioGRID) [PMID 29478914]; DDX21 (BioGRID) [PMID 29478914]; DDX39A (BioGRID) [PMID 29478914]; DDX54 (BioGRID) [PMID 29478914]; DEK (BioGRID) [PMID 29478914]; DHX15 (BioGRID) [PMID 29478914]; DHX9 (BioGRID) [PMID 29478914]; DKC1 (BioGRID) [PMID 29478914]; DNAJC13 (BioGRID) [PMID 29478914]; DNTTIP2 (BioGRID) [PMID 29478914]; DOCK2 (BioGRID) [PMID 29478914]; DYNC1H1 (BioGRID) [PMID 29478914].
DCPS interacts with DYRK1A (BioGRID) [PMID 31024071]; ECHS1 (BioGRID) [PMID 22863883, 29478914]; EDC4 (BioGRID) [PMID 29478914]; EED (BioGRID) [PMID 29478914]; EEF2 (BioGRID) [PMID 29478914]; EIF2B5 (BioGRID) [PMID 29478914]; EIF6 (BioGRID) [PMID 29478914]; ELANE (BioGRID) [PMID 29478914]; ELAVL1 (BioGRID) [PMID 29478914]; EMG1 (BioGRID) [PMID 29478914]; ENO1 (BioGRID) [PMID 22658674]; ETFB (BioGRID) [PMID 29478914]; EXOSC10 (BioGRID) [PMID 29478914]; EXOSC2 (BioGRID) [PMID 29478914]; EXOSC6 (BioGRID) [PMID 29478914]; EZH2 (BioGRID) [PMID 36517590]; FAAH (BioGRID) [PMID 29478914]; FCGR1A (BioGRID) [PMID 29478914]; FERMT3 (BioGRID) [PMID 29478914]; FLG2 (BioGRID) [PMID 29478914]; FLII (BioGRID) [PMID 29478914]; FLNB (BioGRID) [PMID 26344197, 29478914]; FTSJ3 (BioGRID) [PMID 29478914]; FZR1 (BioGRID) [PMID 25043029, 27120157, 27601667]; GAPDH (BioGRID) [PMID 22863883].
DCPS interacts with GINS3 (BioGRID) [PMID 22863883]; GINS4 (BioGRID) [PMID 22863883]; GLE1 (BioGRID) [PMID 29478914]; GNAI2 (BioGRID) [PMID 29478914]; GNAI3 (BioGRID) [PMID 29478914]; GOLGA3 (BioGRID) [PMID 29478914]; GPC5 (IntAct/BioGRID) [PMID 21988832]; GSS (BioGRID) [PMID 22863883]; H1-0 (BioGRID) [PMID 29478914]; H1-2 (BioGRID) [PMID 29478914]; H1-5 (BioGRID) [PMID 29478914]; H2AC18 (BioGRID) [PMID 29478914]; H2AC19 (BioGRID) [PMID 29478914]; H2AX (BioGRID) [PMID 29478914]; H2AZ2 (BioGRID) [PMID 29478914]; H2BC18 (BioGRID) [PMID 29478914]; H3C1 (BioGRID) [PMID 29478914]; H3C10 (BioGRID) [PMID 29478914]; H3C11 (BioGRID) [PMID 29478914]; H3C12 (BioGRID) [PMID 29478914]; H3C13 (BioGRID) [PMID 29478914]; H3C14 (BioGRID) [PMID 29478914]; H3C15 (BioGRID) [PMID 29478914]; H3C2 (BioGRID) [PMID 29478914]; H3C3 (BioGRID) [PMID 29478914].
DCPS interacts with H3C4 (BioGRID) [PMID 29478914]; H3C6 (BioGRID) [PMID 29478914]; H3C7 (BioGRID) [PMID 29478914]; H3C8 (BioGRID) [PMID 29478914]; HADHB (BioGRID) [PMID 29478914]; HDAC2 (BioGRID) [PMID 29478914]; HMGA1 (BioGRID) [PMID 29478914]; HMGN1 (BioGRID) [PMID 29478914]; HMGN2 (BioGRID) [PMID 29478914]; HMX3 (BioGRID) [PMID 29478914]; HNRNPA0 (BioGRID) [PMID 29478914]; HNRNPA2B1 (BioGRID) [PMID 29478914]; HNRNPA3 (BioGRID) [PMID 29478914]; HNRNPH2 (BioGRID) [PMID 29478914]; HNRNPM (BioGRID) [PMID 29478914]; HNRNPU (BioGRID) [PMID 29478914]; HNRNPUL2 (BioGRID) [PMID 29478914]; HOXA10 (BioGRID) [PMID 29478914]; HP1BP3 (BioGRID) [PMID 29478914]; HSPA1A (BioGRID) [PMID 32687490]; HSPA1B (BioGRID) [PMID 32687490]; HSPA5 (BioGRID) [PMID 22863883]; HSPA7 (BioGRID) [PMID 32687490]; IGF2BP3 (BioGRID) [PMID 29478914]; IGKV1-27 (BioGRID) [PMID 29478914].
DCPS interacts with IKZF1 (BioGRID) [PMID 29478914]; IMP3 (BioGRID) [PMID 29478914]; INTS3 (BioGRID) [PMID 29478914]; IPO7 (BioGRID) [PMID 29478914]; ITPR1 (BioGRID) [PMID 29478914]; KPNA2 (IntAct/BioGRID) [PMID 32296183]; KPNA5 (IntAct/BioGRID) [PMID 32296183]; KPNA6 (IntAct/BioGRID) [PMID 32296183]; KRR1 (BioGRID) [PMID 29478914]; KRT10 (BioGRID) [PMID 29478914]; KRT14 (BioGRID) [PMID 29478914]; KRT2 (BioGRID) [PMID 29478914]; KRT5 (BioGRID) [PMID 29478914]; KRT9 (BioGRID) [PMID 29478914]; LACTB (BioGRID) [PMID 29478914]; LAS1L (BioGRID) [PMID 29478914]; LAT2 (BioGRID) [PMID 29478914]; LGALS1 (BioGRID) [PMID 29478914]; LMNB1 (BioGRID) [PMID 29478914]; LMNB2 (BioGRID) [PMID 29478914]; LRCH3 (BioGRID) [PMID 29478914]; LRCH4 (BioGRID) [PMID 29478914]; LRIF1 (BioGRID) [PMID 29478914]; LRPAP1 (BioGRID) [PMID 35831314]; LRRC59 (BioGRID) [PMID 29478914].
DCPS interacts with LSM2 (BioGRID) [PMID 29478914]; LSM6 (BioGRID) [PMID 29478914]; LUC7L2 (BioGRID) [PMID 29478914]; LYN (BioGRID) [PMID 29478914]; MACROH2A1 (BioGRID) [PMID 29478914]; MAK16 (BioGRID) [PMID 29478914]; MDC1 (BioGRID) [PMID 29478914]; MDN1 (BioGRID) [PMID 29478914]; MEAF6 (BioGRID) [PMID 29478914]; METAP1 (BioGRID) [PMID 29478914]; MFAP1 (BioGRID) [PMID 29478914]; MIS18BP1 (BioGRID) [PMID 29478914]; MKI67 (BioGRID) [PMID 29478914]; MRPL50 (BioGRID) [PMID 29478914]; MSN (BioGRID) [PMID 22863883]; MYBBP1A (BioGRID) [PMID 29478914]; MYH10 (BioGRID) [PMID 29478914]; MYO1F (BioGRID) [PMID 29478914]; MYO1G (BioGRID) [PMID 29478914]; NAE1 (BioGRID) [PMID 22863883]; NAT10 (BioGRID) [PMID 29478914]; NCOA5 (BioGRID) [PMID 29478914]; NGDN (BioGRID) [PMID 29478914]; NIFK (BioGRID) [PMID 29478914]; NIP7 (BioGRID) [PMID 29478914].
DCPS interacts with NIPBL (BioGRID) [PMID 29478914]; NOC4L (BioGRID) [PMID 29478914]; NOL10 (BioGRID) [PMID 29478914]; NOL11 (BioGRID) [PMID 29478914]; NOL6 (BioGRID) [PMID 29478914]; NOP10 (BioGRID) [PMID 29478914]; NOP16 (BioGRID) [PMID 29478914]; NOP2 (BioGRID) [PMID 29478914]; NOP56 (BioGRID) [PMID 29478914]; NOP58 (BioGRID) [PMID 29478914]; NSUN2 (BioGRID) [PMID 29478914]; NT5DC3 (BioGRID) [PMID 29478914]; NTRK1 (BioGRID) [PMID 25921289]; NUDC (BioGRID) [PMID 29478914]; NUP107 (BioGRID) [PMID 29478914]; NUP133 (BioGRID) [PMID 29478914]; NUP188 (BioGRID) [PMID 29478914]; NUP205 (BioGRID) [PMID 29478914]; NUP210 (BioGRID) [PMID 29478914]; NUP85 (BioGRID) [PMID 29478914]; NUP93 (BioGRID) [PMID 29478914]; NUP98 (BioGRID) [PMID 29478914]; NXT1 (BioGRID) [PMID 29478914]; PARN (BioGRID) [PMID 29478914]; PARP1 (BioGRID) [PMID 29478914].
DCPS interacts with PARP14 (BioGRID) [PMID 29478914]; PCBP2 (BioGRID) [PMID 29478914]; PCNT (BioGRID) [PMID 29478914]; PCYT2 (BioGRID) [PMID 22863883]; PDCD10 (BioGRID) [PMID 22863883]; PDCD11 (BioGRID) [PMID 29478914]; PDHA1 (BioGRID) [PMID 22863883]; PDHB (BioGRID) [PMID 29478914]; PFAS (BioGRID) [PMID 22863883]; PFKL (BioGRID) [PMID 29478914]; PFN1 (BioGRID) [PMID 29478914]; PGAM5 (BioGRID) [PMID 29478914]; PHF3 (BioGRID) [PMID 29478914]; PHGDH (BioGRID) [PMID 29478914]; PHIP (BioGRID) [PMID 29478914]; PIK3AP1 (BioGRID) [PMID 29478914]; PIP (BioGRID) [PMID 29478914]; PLEC (BioGRID) [PMID 29478914]; PML (BioGRID) [PMID 29478914]; PNKP (BioGRID) [PMID 26344197]; PNN (BioGRID) [PMID 29478914]; POGZ (BioGRID) [PMID 29478914]; POLR1B (BioGRID) [PMID 29478914]; POLR1E (BioGRID) [PMID 29478914]; POLR2G (BioGRID) [PMID 29478914].
DCPS interacts with POLR2L (BioGRID) [PMID 29478914]; PPCDC (BioGRID) [PMID 29478914]; PPP1CA (BioGRID) [PMID 29478914]; PPP1R2 (BioGRID) [PMID 22863883]; PPP5C (BioGRID) [PMID 22863883]; PRDX1 (BioGRID) [PMID 29478914]; PRKDC (BioGRID) [PMID 29478914]; PRPF19 (BioGRID) [PMID 29478914]; PRPF38A (BioGRID) [PMID 29478914]; PRPF40A (BioGRID) [PMID 29478914]; PRPF6 (BioGRID) [PMID 29478914]; PRPF8 (BioGRID) [PMID 29478914]; PSIP1 (BioGRID) [PMID 29478914]; PSMD6 (BioGRID) [PMID 29478914]; PUM3 (BioGRID) [PMID 29478914]; PWP2 (BioGRID) [PMID 29478914]; RAB10 (BioGRID) [PMID 29478914]; RAD50 (BioGRID) [PMID 29478914]; RANBP2 (BioGRID) [PMID 29478914]; RAP1GDS1 (BioGRID) [PMID 22863883]; RARS1 (BioGRID) [PMID 29478914]; RBBP4 (BioGRID) [PMID 29478914]; RBM19 (BioGRID) [PMID 29478914]; RBM22 (BioGRID) [PMID 29478914]; RBM25 (BioGRID) [PMID 29478914].
DCPS interacts with RBM34 (BioGRID) [PMID 29478914]; RBMX (BioGRID) [PMID 29478914]; RCL1 (BioGRID) [PMID 29478914]; RFLNB (BioGRID) [PMID 29478914]; RFX1 (BioGRID) [PMID 29478914]; RIGI (BioGRID) [PMID 32513696]; RPA1 (BioGRID) [PMID 29478914]; RPF1 (BioGRID) [PMID 29478914]; RPL10A (BioGRID) [PMID 29478914]; RPL12 (BioGRID) [PMID 29478914]; RPL3 (BioGRID) [PMID 29478914]; RPL35A (BioGRID) [PMID 29478914]; RPL36 (BioGRID) [PMID 29478914]; RPL7A (BioGRID) [PMID 29478914]; RPRD1B (BioGRID) [PMID 29478914]; RPRD2 (BioGRID) [PMID 29478914]; RPS10 (BioGRID) [PMID 29478914]; RPS11 (BioGRID) [PMID 29478914]; RPS12 (BioGRID) [PMID 29478914]; RPS13 (BioGRID) [PMID 29478914]; RPS14 (BioGRID) [PMID 29478914]; RPS16 (BioGRID) [PMID 29478914]; RPS18 (BioGRID) [PMID 29478914]; RPS20 (BioGRID) [PMID 29478914]; RPS25 (BioGRID) [PMID 29478914].
DCPS interacts with RPS27 (BioGRID) [PMID 29478914]; RPS3 (BioGRID) [PMID 29478914]; RPS7 (BioGRID) [PMID 29478914]; RRP1B (BioGRID) [PMID 29478914]; RRP7A (BioGRID) [PMID 29478914]; RRP8 (BioGRID) [PMID 29478914]; RRP9 (BioGRID) [PMID 29478914]; RRS1 (BioGRID) [PMID 29478914]; RSF1 (BioGRID) [PMID 29478914]; RTCB (BioGRID) [PMID 29478914]; RUNX1 (BioGRID) [PMID 29478914]; RUVBL2 (BioGRID) [PMID 29478914]; S100A6 (BioGRID) [PMID 29478914]; SAFB2 (BioGRID) [PMID 29478914]; SAMHD1 (BioGRID) [PMID 29478914]; SART1 (BioGRID) [PMID 29478914]; SART3 (BioGRID) [PMID 29478914]; SEH1L (BioGRID) [PMID 29478914]; SEMA7A (BioGRID) [PMID 29478914]; SENP1 (BioGRID) [PMID 29478914]; SF3B1 (BioGRID) [PMID 29478914]; SF3B2 (BioGRID) [PMID 29478914]; SF3B3 (BioGRID) [PMID 29478914]; SF3B6 (BioGRID) [PMID 29478914]; SFPQ (BioGRID) [PMID 29478914].
DCPS interacts with SLC25A5 (BioGRID) [PMID 29478914]; SLTM (BioGRID) [PMID 29478914]; SLX9 (BioGRID) [PMID 29478914]; SMARCA2 (BioGRID) [PMID 29478914]; SMC1A (BioGRID) [PMID 29478914]; SMC5 (BioGRID) [PMID 29478914]; SMC6 (BioGRID) [PMID 29478914]; SMCHD1 (BioGRID) [PMID 29478914]; SMNDC1 (BioGRID) [PMID 29478914]; SNRNP200 (BioGRID) [PMID 29478914]; SNRPA1 (BioGRID) [PMID 29478914]; SNRPB2 (BioGRID) [PMID 29478914]; SNRPD1 (BioGRID) [PMID 29478914]; SNRPD2 (BioGRID) [PMID 29478914]; SNRPD3 (BioGRID) [PMID 29478914]; SNRPE (BioGRID) [PMID 29478914]; SNRPF (BioGRID) [PMID 29478914]; SON (BioGRID) [PMID 29478914]; SPI1 (BioGRID) [PMID 29478914]; SPOUT1 (BioGRID) [PMID 29478914]; SRM (BioGRID) [PMID 29478914]; SRP14 (BioGRID) [PMID 29478914]; SRP9 (BioGRID) [PMID 29478914]; SRSF9 (BioGRID) [PMID 29478914]; SSRP1 (IntAct/BioGRID) [PMID 30021884].
DCPS interacts with STAG2 (BioGRID) [PMID 29478914]; SUPT16H (BioGRID) [PMID 29478914]; SUPT4H1 (BioGRID) [PMID 29478914]; SUPT6H (BioGRID) [PMID 29478914]; SUV39H1 (BioGRID) [PMID 29478914]; SYNE3 (BioGRID) [PMID 29478914]; TAF15 (BioGRID) [PMID 29478914]; TAOK3 (BioGRID) [PMID 29478914]; TBL3 (BioGRID) [PMID 29478914]; TENT5C (BioGRID) [PMID 32963011]; THOC1 (BioGRID) [PMID 29478914]; THOC2 (BioGRID) [PMID 29478914]; THOC6 (BioGRID) [PMID 29478914]; THRAP3 (BioGRID) [PMID 29478914]; TMPO (BioGRID) [PMID 29478914]; TMX1 (BioGRID) [PMID 29478914]; TOP1 (BioGRID) [PMID 29478914]; TOP2A (BioGRID) [PMID 29478914]; TOP2B (BioGRID) [PMID 29478914]; TPR (BioGRID) [PMID 29478914]; TRIM21 (BioGRID) [PMID 29478914]; TRIM67 (BioGRID) [PMID 36215168]; TRIP12 (BioGRID) [PMID 29478914]; TRMT1 (BioGRID) [PMID 35831314]; TRMT61B (BioGRID) [PMID 29478914].
DCPS interacts with TUBA1A (BioGRID) [PMID 29478914]; TUBA4A (BioGRID) [PMID 29478914]; TUBG1 (BioGRID) [PMID 29478914]; TUFM (BioGRID) [PMID 22863883, 29478914]; TWF1 (BioGRID) [PMID 29478914]; U2AF1 (BioGRID) [PMID 29478914]; U2SURP (BioGRID) [PMID 29478914]; UBA3 (BioGRID) [PMID 22863883]; UBTF (BioGRID) [PMID 29478914]; URB1 (BioGRID) [PMID 29478914]; URB2 (BioGRID) [PMID 29478914]; UTP11 (BioGRID) [PMID 29478914]; UTP14A (BioGRID) [PMID 29478914]; UTP15 (BioGRID) [PMID 29478914]; UTP20 (BioGRID) [PMID 29478914]; UTP3 (BioGRID) [PMID 29478914]; UTP4 (BioGRID) [PMID 29478914]; VCL (BioGRID) [PMID 22863883]; WDR43 (BioGRID) [PMID 29478914]; WDR55 (BioGRID) [PMID 29478914]; WDR74 (BioGRID) [PMID 29478914]; WDR75 (BioGRID) [PMID 29478914]; XPO1 (BioGRID) [PMID 22863883]; XRCC5 (BioGRID) [PMID 29478914]; YWHAQ (BioGRID) [PMID 15161933].
DCPS interacts with ZNF740 (BioGRID) [PMID 29478914].